DDX50
Homo sapiens, Enrichr library huMAP

Set type: proteins that physically interact with the named protein or belong to its complex
Resource: http://proteincomplexes.org/

Genes (68):
LARP1, NOL12, ABT1, XRN2, IGF2BP3, PPAN, PES1, DDX18, NIFK, DDX21, MYBBP1A, HP1BP3, FTSJ3, RRP8, BRIX1, SRRM1, STAU1, GTPBP4, RPS24, RPF2, SRP68, RPS5, TTF1, DDX31, PURA,
NKRF, RRP15, REXO4, GNL2, NIP7, DHX30, STAU2, RSL1D1, MRTO4, MRPS22, TENT4B, ZNF512, RRP12, RPL15, KRI1, RRP1B, LIN28B, RBM28, KNOP1, RRS1, NSD2, SMARCA5, DDX24, DDX27, CCDC137,
SURF6, RBM34, NVL, RPL17, POP1, EBNA1BP2, GLYR1, GNL3, LYAR, RPL26, CCDC86, RPS13, ZC3HAV1, NOC3L, NOP53, NOP16, TSR1, SRP72
